# collagen type VI trimer

Organism: Macaca mulatta
Source: Gene Ontology annotations
Aspect: cellular component
Evidence codes: IEA electronic annotation

A collagen heterotrimer containing type VI alpha chains in alpha1(VI)alpha2(VI)alpha3(VI) trimers; type VI collagen triple helices associate to form beaded fibrils.

Genes annotated directly: part of, IEA (6):
- COL6A1 (collagen type VI alpha 1 chain)
- COL6A2 (collagen type VI alpha 2 chain)
- COL6A3 (collagen type VI alpha 3 chain)
- COL6A5 (collagen type VI alpha 5 chain)
- COL6A6 (collagen type VI alpha 6 chain)
- LOC693357 (collagen alpha-4(VI) chain-like)

Identifier: GO:0005589
Parent terms: is a von-Willerbrand-factor-A-domain-rich collagen trimer; is a extracellular protein-containing complex; part of collagen beaded filament
